Organism: Mus musculus
Source: Alliance of Genome Resources disease annotations
Evidence codes: IEA electronic annotation

Associated genes (16):
- Gapdh (glyceraldehyde-3-phosphate dehydrogenase): marker via orthology, IEA based on GAPDH (Hsa)
- Slc16a1 (solute carrier family 16 (monocarboxylic acid transporters), member 1): marker via orthology, IEA based on SLC16A1 (Hsa)
- Gapdhrt (glyceraldehyde-3-phosphate dehydrogenase, retrotransposed): marker via orthology, IEA based on GAPDH (Hsa)
- Gls (glutaminase): marker via orthology, IEA based on GLS (Hsa)
- Mmp9 (matrix metallopeptidase 9): marker via orthology, IEA based on MMP9 (Hsa)
- Esr1 (estrogen receptor 1 (alpha)): marker via orthology, IEA based on ESR1 (Hsa)
- Gapdhrt2 (glyceraldehyde-3-phosphate dehydrogenase, retrotransposed 2): marker via orthology, IEA based on GAPDH (Hsa)
- Stat1 (signal transducer and activator of transcription 1): marker via orthology, IEA based on STAT1 (Hsa)
- Cpt1a (carnitine palmitoyltransferase 1a, liver): marker via orthology, IEA based on CPT1A (Hsa)
- Tsc2 (TSC complex subunit 2): implicated via orthology, IEA based on TSC2 (Hsa)
- Nos3 (nitric oxide synthase 3, endothelial cell): marker via orthology, IEA based on NOS3 (Hsa)
- Srf (serum response factor): implicated via orthology, IEA based on SRF (Hsa)
- Stat3 (signal transducer and activator of transcription 3): marker via orthology, IEA based on STAT3 (Hsa)
- Rictor (RPTOR independent companion of MTOR, complex 2): marker via orthology, IEA based on RICTOR (Hsa)
- Acss2 (acyl-CoA synthetase short-chain family member 2): marker via orthology, IEA based on ACSS2 (Hsa)
- Tsc1 (TSC complex subunit 1): implicated via orthology, IEA based on TSC1 (Hsa)

Disease: lymphangioleiomyomatosis
A lung disease that is characterized by progressive cystic destruction of the lung and lymphatic abnormalities, frequently associated with renal angiomyolipomas.
Identifier: DOID:3319
Synonyms: LAM; lung lymphangioleiomyomatosis; lymphangioleiomyomatoses; lymphangiomyomatoses; lymphangiomyomatosis; pulmonary lymphangioleiomyomatosis
Parent terms: is a perivascular epithelioid cell tumor; is a lung disease; is a Lymphangiomyoma
